Organism: Caenorhabditis elegans
Source: WormEnrichr library GO Molecular Function 2018
Set type: genes annotated to a Gene Ontology molecular function

Genes (11):
sqv-7, nstp-8, nstp-4, srf-3, nstp-3, hut-1, nstp-6, nstp-5, nstp-7, nstp-1, nstp-2

Set: pyrimidine nucleotide-sugar transmembrane transporter activity (GO:0015165)
